Organism: Homo sapiens
Source: Enrichr library PheWeb 2019
Set type: genes mapped to variants associated with a trait
Resource: http://pheweb.sph.umich.edu/

Genes (15):
RNF144B, CRABP1, NOX5, ATF7IP, FGF18, PBX3, FABP12, BMPER, ZFAND1, EBF4, TPTE2, SPESP1, IMPA1, ABCA3, CSMD3

Gene list: Other and nonspecific abnormal cytological, histological and immunological findings
